Organism: Homo sapiens
Source: miEAA, miRTarBase mature

microRNAs (58):
hsa-miR-137-3p, hsa-miR-30c-2-3p, hsa-miR-296-3p, hsa-miR-92b-3p, hsa-miR-766-5p, hsa-miR-4644, hsa-miR-6779-5p, hsa-miR-6788-5p, hsa-miR-887-5p, hsa-miR-7154-3p, hsa-miR-4683, hsa-miR-124-3p, hsa-miR-4464, hsa-miR-106b-3p, hsa-miR-6740-5p, hsa-miR-6878-5p, hsa-miR-6746-5p, hsa-miR-8082, hsa-miR-6513-5p, hsa-miR-30b-3p, hsa-miR-29b-3p, hsa-miR-1273h-5p, hsa-miR-30c-1-3p, hsa-miR-4784, hsa-miR-6894-5p,
hsa-miR-4802-5p, hsa-miR-765, hsa-miR-6731-5p, hsa-miR-4748, hsa-miR-3689a-3p, hsa-miR-655-5p, hsa-miR-450a-1-3p, hsa-miR-5192, hsa-miR-377-5p, hsa-miR-3654, hsa-miR-4693-3p, hsa-miR-769-5p, hsa-miR-4306, hsa-miR-1294, hsa-miR-3689c, hsa-miR-3150b-3p, hsa-miR-3913-5p, hsa-miR-1539, hsa-miR-8085, hsa-miR-3122, hsa-miR-3134, hsa-miR-6780a-5p, hsa-miR-4534, hsa-miR-6086, hsa-miR-4477b,
hsa-miR-16-5p, hsa-miR-3689b-3p, hsa-let-7i-3p, hsa-miR-1226-3p, hsa-miR-185-5p, hsa-miR-574-5p, hsa-miR-4695-3p, hsa-miR-3939

microRNA set: KDM2A
